# pancreatic islet hyperplasia

Organism: Mus musculus
Source: Mouse Genome Informatics, Mammalian Phenotype annotations of single-gene genotypes

increase in the number of normal cells in normal arrangement in the pancreatic islets, typically resulting in increased size

Genes whose perturbation gives this phenotype (34):
- Aldh1b1 (aldehyde dehydrogenase 1 family, member B1): Aldh1b1<tm1.1(KOMP)Vlcg>/Aldh1b1<tm1.1(KOMP)Vlcg> PMID:26518685
- Alms1 (ALMS1, centrosome and basal body associated): Alms1<Gt(XH152)Byg>/Alms1<Gt(XH152)Byg> PMID:16000322
- Anxa7 (annexin A7): Anxa7<tm1Pll>/Anxa7<+> PMID:10570150
- Atxn2 (ataxin 2): Atxn2<tm1.1Aub>/Atxn2<tm1.1Aub> PMID:18250099
- Brd2 (bromodomain containing 2): Brd2<Gt(RRT234)Byg>/Brd2<+> PMID:19883376
- Ccdc80 (coiled-coil domain containing 80): Ccdc80<tm1Ftrm>/Ccdc80<tm1Ftrm> PMID:22753645
- Cpe (carboxypeptidase E): Cpe<fat>/Cpe<fat> PMID:2250094
- Ehd4 (EH-domain containing 4): Ehd4<tm1.1Haba>/Ehd4<tm1.1Haba> PMID:20213691
- Gcgr (glucagon receptor): Gcgr<tm1Jcp>/Gcgr<tm1Jcp> PMID:21853126; Gcgr<tm1Mjch>/Gcgr<tm1Mjch> PMID:12552113
- Gdf11 (growth differentiation factor 11): Gdf11<tm1Sjl>/Gdf11<tm1Sjl> PMID:15548585
- Invs (inversin): Invs<inv>/Invs<inv> PMID:9771707
- Lep (leptin): Lep<ob>/Lep<ob> PMID:11078464
- Lepr (leptin receptor): Lepr<db-5J>/Lepr<db-5J>; Lepr<db-3J>/Lepr<db-3J> PMID:6993269; Lepr<db>/Lepr<db> PMID:12136396; 1 more
- Lipe (lipase E, hormone sensitive type): Lipe<tm1Land>/Lipe<tm1Land> PMID:12835327
- Lztfl1 (leucine zipper transcription factor-like 1): Lztfl1<tm1.3Zpl>/Lztfl1<tm1.3Zpl> PMID:30423168
- Men1 (multiple endocrine neoplasia 1): Men1<tm1.1Gfk>/Men1<+> PMID:17044021; Men1<tm1.1Ctre>/Men1<+> PMID:11158604; Men1<tm1Ctre>/Men1<+> PMID:11158604; 1 more
- nmf356: nmf356/nmf356
- Pax2 (paired box 2): Pax2<1Neu>/Pax2<1Neu> PMID:15012626; Pax2<1Neu>/Pax2<+> PMID:15012626
- Pcsk2 (proprotein convertase subtilisin/kexin type 2): Pcsk2<tm1Dfs>/Pcsk2<tm1Dfs> PMID:24456331
- Pdpk1 (3-phosphoinositide dependent protein kinase 1): Pdpk1<tm1Dral>/Pdpk1<tm1Dral> PMID:18347057
- Pgr (progesterone receptor): Pgr<tm1Bwo>/Pgr<tm1Bwo> PMID:12438645
- Pik3cb (phosphatidylinositol-4,5-bisphosphate 3-kinase catalytic subunit beta): Pik3cb<tm1.1Ehi>/Pik3cb<tm1.1Ehi> PMID:18780892
- Pik3r1 (phosphoinositide-3-kinase regulatory subunit 1): Pik3r1<tm1.1Geno>/Pik3r1<+> PMID:26974159
- Pparg (peroxisome proliferator activated receptor gamma): Pparg<tm2(tTA)Yba>/Pparg<+> PMID:17921248
- Rapgef3 (Rap guanine nucleotide exchange factor (GEF) 3): Rapgef3<tm1Skc>/Rapgef3<tm1Skc> PMID:23825225
- Rims2 (regulating synaptic membrane exocytosis 2): Rims2<tm1Sse>/Rims2<tm1Sse> PMID:20674857
- Scg5 (secretogranin V): Scg5<tm1Led>/Scg5<tm1Led> PMID:10089884
- Sh2b1 (SH2B adaptor protein 1): Sh2b1<tm1Lr>/Sh2b1<tm1Lr> PMID:15314154
- Slc2a4 (solute carrier family 2 (facilitated glucose transporter), member 4): Slc2a4<tm1Mch>/Slc2a4<+> PMID:15562255
- Sox9 (SRY (sex determining region Y)-box 9): Sox9<tm1.1Gsr>/Sox9<+> PMID:18723011; Sox9<tm2Gsr>/Sox9<tm2Gsr> PMID:18723011
- Thbs1 (thrombospondin 1): Thbs1<tm1Hyn>/Thbs1<tm1Hyn> PMID:9657149
- Tnk1 (tyrosine kinase, non-receptor, 1): Tnk1<tm1Sksuf>/Tnk1<+> PMID:18974114
- Top3b (topoisomerase (DNA) III beta): Top3b<tm1Jcw>/Top3b<tm1Jcw> PMID:11331780
- Wdr13 (WD repeat domain 13): Wdr13<tm1Kuma>/Y PMID:22715406

Identifier: MP:0005491
Synonyms: hyperplastic pancreatic islets
Parent terms: is a enlarged pancreatic islets
